Curated Gene Ontology annotations of one organism
Evidence codes: ISS sequence or structural similarity

lysozyme activity (molecular function, GO:0003796)
- lysoz (Lysozyme): enables, ISS

extracellular region (cellular component, GO:0005576)
- lysoz: located in, ISS

Organism: Ostrea edulis
